# CTA-397H3.3

Organism: Homo sapiens
Source: miEAA, NPInter mature

microRNAs (1):
- hsa-miR-106a-3p
